negative regulation of mesenchymal cell proliferation involved in lung development
Rattus norvegicus, Gene Ontology annotations

Any process that stops, prevents or reduces the frequency, rate or extent of mesenchymal cell proliferation involved in lung development.

Identifier: GO:2000791
Parent terms: is a negative regulation of developmental process; is a negative regulation of multicellular organismal process; is a negative regulation of mesenchymal cell proliferation
Regulates: negatively regulates mesenchymal cell proliferation involved in lung development
Aspect: biological process
Evidence codes: ISO sequence orthology

Genes annotated directly (2):
- Phf14 (PHD finger protein 14): acts upstream of or within, ISO
- Nfib (nuclear factor I/B): involved in, ISO
